metabolic dysfunction and alcohol associated liver disease
Xenopus laevis, Alliance of Genome Resources disease annotations

A steatotic liver disease characterized by at least one of five specified cardiometabolic risk factors and elevated alcohol consumption. This disease is distinguished from MASLD by increased alcohol consumption and from ALD by the evidence of one or more of the specified cardiometabolic risk factors. The five cardiometabolic risk factors are: (1) higher than normal body mass index or waist circumference; (2) higher than normal serum glucose or glycated hemoglobin level, or type 2 diabetes; (3) higher than normal blood pressure or hypertensive treatment; (4) higher than normal plasma triglycerides or lipid lowering treatment; and (5) lower than normal plasma high-density lipoprotein cholesterol.

Identifier: DOID:0070508
Synonyms: Alcoholic Fatty Liver; alcoholic steatohepatitis; metabolic dysfunction and alcohol related liver disease; MetALD
Parent terms: is a alcohol-associated liver disease; is a steatotic liver disease
Evidence codes: IEA electronic annotation

Associated genes (13):
- foxo1.S (forkhead box O1 S homeolog): marker via orthology, IEA based on FOXO1 (Hsa)
- adipoq.S (adiponectin, C1Q and collagen domain containing S homeolog): marker via orthology, IEA based on ADIPOQ (Hsa)
- aldh2.L (aaldehyde dehydrogenase 2 family member L homeolog): implicated via orthology, IEA based on ALDH2 (Hsa)
- arrb2.L (arrestin beta 2 L homeolog): marker via orthology, IEA based on ARRB2 (Hsa)
- tnf.L (tumor necrosis factor L homeolog): implicated via orthology, IEA based on TNF (Hsa)
- adipoq.L (adiponectin, C1Q and collagen domain containing L homeolog): marker via orthology, IEA based on ADIPOQ (Hsa)
- ldlr.S (low density lipoprotein receptor S homeolog): marker via orthology, IEA based on LDLR (Hsa)
- adra2a.L (adrenoceptor alpha 2A L homeolog): marker via orthology, IEA based on ADRA2A (Hsa)
- tnf.S (tumor necrosis factor S homeolog): implicated via orthology, IEA based on TNF (Hsa)
- adra2a.S (adrenoceptor alpha 2A S homeolog): marker via orthology, IEA based on ADRA2A (Hsa)
- arrb2.S (arrestin beta 2 S homeolog): marker via orthology, IEA based on ARRB2 (Hsa)
- foxo1.L (forkhead box O1 L homeolog): marker via orthology, IEA based on FOXO1 (Hsa)
- ldlr.L (low density lipoprotein receptor L homeolog): marker via orthology, IEA based on LDLR (Hsa)
